Childhood Neuroblastoma
Homo sapiens, Enrichr library DisGeNET

Set type: genes associated with a disease
Resource: https://www.disgenet.org

Genes (99):
COMMD1 CRYZ ANXA2 MAX RBM3 CTCFL CDCA2 MBD2 DCX MIR221 LAG3 TGFB1 MYCN HBEGF CDK4 AR ARID1B TAC1 EPHB2 NLK ARHGAP24 PPRC1 ABCB1 WLS ZC3H12A
RSRC1 CASP8 PCNA DAPK2 MXD3 MEGF10 PHOX2B NPY ABCC1 PTPN11 CHEK1 EGLN3 ABCC3 CPZ SOX2 HDAC8 MDM4 LMO1 COL11A2 NAT1 GAB2 GPC2 ZAR1 DNM1L CD274
LYAR MSH3 VEGFA ACHE DOT1L ATRX IGF2 SESN2 FAM107A GSTM1 PDLIM5 ZNF346 TERT PARP1 UTRN MAP2K1 CFC1 HIPK2 MIR1247 PDK1 ITSN1 KDM1A SMUG1 CHGA TIAM1
PPARD TP73 ALK HIF1A EEF2 PRDX5 MAPK1 TBC1D9 CDK11A TFAP2E LMNA DENR PDCD1 LOXL3 MIR149 NGF SIRT6 MLF1 CRMP1 MYC ITGA5 MARCKSL1 SNCA CD276
